hepatitis c; remission, spontaneous
Homo sapiens, Harmonizome dataset GAD Gene-Disease Associations

disease cluster belonging to disease group infection (Genetic Association Database)

Set type: disease
Association: gene-disease associations curated from genetic association studies
Measurement: genetic association by data aggregation from genome-wide association and other genetic association studies

Genes (112):
- IFNB1 (interferon beta 1)
- APOC3 (apolipoprotein C3)
- STAT3 (signal transducer and activator of transcription 3)
- IL2 (interleukin 2)
- HAVCR2 (hepatitis A virus cellular receptor 2)
- TNFRSF4 (TNF receptor superfamily member 4)
- IFNA1 (interferon alpha 1)
- VDR (vitamin D receptor)
- APOC4 (apolipoprotein C4)
- IFNA17 (interferon alpha 17)
- NOTCH4 (notch receptor 4)
- APOE (apolipoprotein E)
- CD86 (CD86 molecule)
- TRAF5 (TNF receptor associated factor 5)
- IL10RA (interleukin 10 receptor subunit alpha)
- ICAM5 (intercellular adhesion molecule 5)
- ICAM3 (intercellular adhesion molecule 3)
- PIK3CB (phosphatidylinositol-4,5-bisphosphate 3-kinase catalytic subunit beta)
- RNASEL (ribonuclease L)
- LILRA1 (leukocyte immunoglobulin like receptor A1)
- TRAM1 (translocation associated membrane protein 1)
- TICAM1 (TIR domain containing adaptor molecule 1)
- EIF2AK2 (eukaryotic translation initiation factor 2 alpha kinase 2)
- APOA2 (apolipoprotein A2)
- JAG1 (jagged canonical Notch ligand 1)
- CD180 (CD180 molecule)
- IDO1 (indoleamine 2,3-dioxygenase 1)
- TNFSF4 (TNF superfamily member 4)
- LAG3 (lymphocyte activating 3)
- CLEC4M (C-type lectin domain family 4 member M)
- SLC4A10 (solute carrier family 4 member 10)
- TSG101 (tumor susceptibility 101)
- CHUK (component of inhibitor of nuclear factor kappa B kinase complex)
- IFNA8 (interferon alpha 8)
- HLA-C (major histocompatibility complex, class I, C)
- IFITM1 (interferon induced transmembrane protein 1)
- PSMB8 (proteasome 20S subunit beta 8)
- SCARB1 (scavenger receptor class B member 1)
- CD209 (CD209 molecule)
- APOA5 (apolipoprotein A5)
- TRAF6 (TNF receptor associated factor 6)
- CCR5 (C-C motif chemokine receptor 5)
- SP110 (SP110 nuclear body protein)
- APOA1 (apolipoprotein A1)
- CTLA4 (cytotoxic T-lymphocyte associated protein 4)
- CCL5 (C-C motif chemokine ligand 5)
- IFNA6 (interferon alpha 6)
- TLR3 (toll like receptor 3)
- APOC2 (apolipoprotein C2)
- IFNAR1 (interferon alpha and beta receptor subunit 1)
- PIK3CA (phosphatidylinositol-4,5-bisphosphate 3-kinase catalytic subunit alpha)
- LILRA6 (leukocyte immunoglobulin like receptor A6)
- APOC1 (apolipoprotein C1)
- NFKB1 (nuclear factor kappa B subunit 1)
- DHX58 (DExH-box helicase 58)
- TLR9 (toll like receptor 9)
- LILRA3 (leukocyte immunoglobulin like receptor A3)
- HAVCR1 (hepatitis A virus cellular receptor 1)
- TNFRSF1A (TNF receptor superfamily member 1A)
- INPP5D (inositol polyphosphate-5-phosphatase D)
- IFNGR1 (interferon gamma receptor 1)
- IFNA14 (interferon alpha 14)
- MX2 (MX dynamin like GTPase 2)
- IL12B (interleukin 12B)
- LILRA2 (leukocyte immunoglobulin like receptor A2)
- IFNA2 (interferon alpha 2)
- TNF (tumor necrosis factor)
- STAT1 (signal transducer and activator of transcription 1)
- HLA-B (major histocompatibility complex, class I, B)
- APOF (apolipoprotein F)
- STAT2 (signal transducer and activator of transcription 2)
- IFNA7 (interferon alpha 7)
- TBK1 (TANK binding kinase 1)
- LRP8 (LDL receptor related protein 8)
- SLC26A9 (solute carrier family 26 member 9)
- STAT5A (signal transducer and activator of transcription 5A)
- IRAK3 (interleukin 1 receptor associated kinase 3)
- MYD88 (MYD88 innate immune signal transduction adaptor)
- IL12A (interleukin 12A)
- IFNW1 (interferon omega 1)
- ICAM4 (intercellular adhesion molecule 4 (Landsteiner-Wiener blood group))
- MBL2 (mannose binding lectin 2)
- IFNA10 (interferon alpha 10)
- IRF3 (interferon regulatory factor 3)
- TANK (TRAF family member associated NFKB activator)
- IL18BP (interleukin 18 binding protein)
- IFNA5 (interferon alpha 5)
- IL23A (interleukin 23 subunit alpha)
- BTLA (B and T lymphocyte associated)
- LILRA4 (leukocyte immunoglobulin like receptor A4)
- IRF7 (interferon regulatory factor 7)
- IFNG (interferon gamma)
- IFNAR2 (interferon alpha and beta receptor subunit 2)
- APOBEC1 (apolipoprotein B mRNA editing enzyme catalytic subunit 1)
- IFNA21 (interferon alpha 21)
- IKBKB (inhibitor of nuclear factor kappa B kinase subunit beta)
- MX1 (MX dynamin like GTPase 1)
- CD28 (CD28 molecule)
- TNFSF18 (TNF superfamily member 18)
- RIGI (RNA sensor RIG-I)
- PIK3CG (phosphatidylinositol-4,5-bisphosphate 3-kinase catalytic subunit gamma)
- IRF9 (interferon regulatory factor 9)
- IL33R (interleukin 33 receptor)
- TNFRSF18 (TNF receptor superfamily member 18)
- CD80 (CD80 molecule)
- HLA-A (major histocompatibility complex, class I, A)
- LILRA5 (leukocyte immunoglobulin like receptor A5)
- CD81 (CD81 molecule)
- SIGIRR (single Ig and TIR domain containing)
- ICAM1 (intercellular adhesion molecule 1)
- SOCS1 (suppressor of cytokine signaling 1)
- ICOS (inducible T cell costimulator)
